# ATP-dependent polyribonucleotide 5'-hydroxyl-kinase activity

Organism: Drosophila melanogaster
Source: Gene Ontology annotations
Aspect: molecular function
Evidence codes: ISS sequence or structural similarity

Catalysis of the reaction: ATP + 5'-dephospho-RNA = ADP + 5'-phospho-RNA.

Genes annotated directly (1):
- cbc (crowded by cid): enables, ISS

Identifier: GO:0051736
Synonyms: ATP-dependent polyribonucleotide kinase activity; ATP-dependent RNA kinase activity
Parent terms: is a ATP-dependent polynucleotide 5'-hydroxyl-kinase activity
